GO term: notochord morphogenesis
Species: Mus musculus
Database: Gene Ontology annotations
Description: The process in which the anatomical structures of the notochord are generated and organized. The notochord is a mesoderm-derived structure located ventral of the developing nerve cord. In vertebrates, the notochord serves as a core around which other mesodermal cells form the vertebrae. In the most primitive chordates, which lack vertebrae, the notochord persists as a substitute for a vertebral column.
Identifier: GO:0048570
Parent terms: is a embryonic organ morphogenesis; part of notochord development
Child terms with annotated genes: notochord formation (5); notochord regression (2)
Aspect: biological process
Evidence codes: IGI genetic interaction; IMP mutant phenotype

Genes annotated directly (7):
- Epha2 (Eph receptor A2): acts upstream of or within, IMP PMID:11287184
- Kdm6a (lysine (K)-specific demethylase 6A): acts upstream of or within, IMP PMID:22949634
- Nckap1 (NCK-associated protein 1): acts upstream of or within, IMP PMID:16831833
- Nog (noggin): acts upstream of or within, IMP PMID:16916379
- Ppp1r35 (protein phosphatase 1, regulatory subunit 35): involved in, IMP PMID:32628936
- Wnt11 (WNT family member 11): acts upstream of or within, IGI with Wnt5a (results in morphogenesis of notochord) PMID:25813538
- Wnt5a (WNT family member 5A): acts upstream of or within, IGI with Wnt11 (results in morphogenesis of notochord) PMID:25813538

Further genes annotated to more specific terms (6):
Crb2 Efna1 Gli1 Gli2 T T2
